Organism: Rattus norvegicus
Source: Gene Ontology annotations
Aspect: biological process
Evidence codes: IEA electronic annotation; ISO sequence orthology

Genes annotated directly (3):
- Pou4f1 (POU class 4 homeobox 1): acts upstream of or within, ISO
- Nhlh2 (nescient helix loop helix 2): acts upstream of or within, ISO
- Sema4c (semaphorin 4C): involved in, IEA; ISO

Further genes annotated to more specific terms (20):
- Itgb1 (integrin subunit beta 1)
- Socs7 (suppressor of cytokine signaling 7)
- Ephb1 (Eph receptor B1)
- Ulk1 (unc-51 like autophagy activating kinase 1)
- Rnf7 (ring finger protein 7)
- Rere (arginine-glutamic acid dipeptide repeats)
- Ephb2 (Eph receptor B2)
- Rbfox2 (RNA binding fox-1 homolog 2)
- Atp1b2 (ATPase Na+/K+ transporting subunit beta 2)
- Ctnna2 (catenin alpha 2)
- Plxna2 (plexin A2)
- Lef1 (lymphoid enhancer binding factor 1)
- Cul5 (cullin 5)
- Dab1 (DAB adaptor protein 1)
- Ttbk2 (tau tubulin kinase 2)
- Phox2b (paired-like homeobox 2b)
- Flna (filamin A)
- Arl13b (ARF like GTPase 13B)
- Cend1 (cell cycle exit and neuronal differentiation 1)
- Lrp6 (LDL receptor related protein 6)

GO term: cell migration in hindbrain
The orderly movement of a cell that will reside in the hindbrain.
Identifier: GO:0021535
Parent terms: is a cell migration; part of hindbrain development
Child terms with annotated genes: hindbrain radial glia guided cell migration (15); hindbrain tangential cell migration (5)
